GOBP_REPRODUCTIVE_BEHAVIOR
Homo sapiens, MSigDB 2026.2.Hs, GO biological process

reproductive behavior

Exact source: GO:0019098

Members (26):
- ABAT (4-aminobutyrate aminotransferase)
- APP (amyloid beta precursor protein)
- AVP (arginine vasopressin)
- AVPR1A (arginine vasopressin receptor 1A)
- DRD1 (dopamine receptor D1)
- EDDM3A (epididymal protein 3A)
- EDNRB (endothelin receptor type B)
- HCN1 (hyperpolarization activated cyclic nucleotide gated potassium channel 1)
- KLK14 (kallikrein related peptidase 14)
- MAPK8IP2 (mitogen-activated protein kinase 8 interacting protein 2)
- MBD2 (methyl-CpG binding domain protein 2)
- MTNR1A (melatonin receptor 1A)
- NCOA1 (nuclear receptor coactivator 1)
- OPRK1 (opioid receptor kappa 1)
- OXT (oxytocin/neurophysin I prepropeptide)
- OXTR (oxytocin receptor)
- P2RY1 (purinergic receptor P2Y1)
- PI3 (peptidase inhibitor 3)
- PPP1R9B (protein phosphatase 1 regulatory subunit 9B)
- PTEN (phosphatase and tensin homolog)
- SEMG1 (semenogelin 1)
- SERPINA5 (serpin family A member 5)
- SLC6A4 (solute carrier family 6 member 4)
- TAC1 (tachykinin precursor 1)
- TACR1 (tachykinin receptor 1)
- TH (tyrosine hydroxylase)
